Relations of Saccharomyces cerevisiae MAK16 in curated interaction databases, through Pathway Commons

MAK16 interacts with CCR4 (BioGRID) [PMID 29158339]; DSN1 (BioGRID) [PMID 21107429]; NAB2 (BioGRID) [PMID 19840948]; NOC4 (BioGRID) [PMID 29361028]; ORC1 (BioGRID) [PMID 20595233]; RPF1 (IntAct/BioGRID) [PMID 25877921]; RPF2 (IntAct/BioGRID) [PMID 23788678, 28115637]; RRP1 (BioGRID) [PMID 15100437]; URB1 (IntAct/BioGRID) [PMID 25877921].